Set: HuH-6
Species: Homo sapiens
Database: Enrichr library DepMap WG CRISPR Screens Broad CellLines 2019
Set type: genes whose CRISPR knockout reduces the fitness of a cancer cell line
Resource: https://depmap.org/

Genes (517):
DLG5, HS2ST1, C19orf25, PPP1CC, MRPL24, ELMO2, PYURF, HNF1A, STN1, SLC4A5, PIK3CA, GOLGA6B, AFDN, COX10, PI4KB, TM9SF2, CCDC137, KCNA10, PIGT, DCPS, H2BC21, TP53TG3C, HNRNPUL2, CTDNEP1, PLAGL2,
PGAP2, FOXL2, RBM33, RBSN, MRPS18C, ADAT3, STT3B, HSD3B7, UBE2Z, BMPR1A, TMEM41B, GTF2I, MARK2, CIAO2A, OXSM, PPTC7, CHP1, TADA1, TXN2, EMC2, NDUFB7, BORCS8, WDR86, USP19, TMED9,
UBE2Q1, BIRC6, TRMT61A, MSX2, UBE2J2, GOLGA6L6, PDCL, SLMAP, PTDSS1, DNAJC13, NDUFAF7, F11R, CASC3, DDA1, YTHDF2, PIGX, RER1, SCGB1D1, SRD5A3, UBE2O, ARMH3, OVGP1, NISCH, TLCD3B, AHCYL1,
OR4D9, PXN, PIGS, GATAD2A, DENND2C, TAPT1, DNAJA1, NDUFAF1, GTF3C3, ALG8, SREK1, COX18, CEBPB, PIGQ, MRPS30, NSUN4, TCF7L2, MTERF4, GGT1, HS6ST1, YIPF2, MIMS1, MRPL1, GET4, UBE2S,
SDHAF1, ZNF335, GOLGA8M, MRPL51, SLC33A1, UBE2K, PFDN4, INS, NDUFC2, EIF5AL1, SLC2A1, WDR88, EXT1, POLG, ARID3B, MED27, ZCWPW2, SPG21, FIMP1, SCO1, TRIM49B, KDSR, AMBRA1, MRPL46, GPR61,
DPM1, TRIM49C, COX20, MARCHF5, HSD11B1L, YAP1, COPS9, SYPL2, CYB5R4, WDR83, KMT2B, PARN, SYVN1, VAPA, ARPC2, SLC30A9, SLC35B2, RPUSD3, CARS2, ZNF629, UPF3A, IGF1R, FMO1, SAP130, CAB39,
MBD3, UBE4B, NARS2, DPH1, NDUFV2, PPIAL4D, DPM3, ATP13A1, NFE2L2, DCAF6, ARID2, MINDY1, H2AC18, PRKCI, FBXO11, TUFM, WDR48, CNPY2, ELP4, SCNM1, NDST1, FAM20B, SACK1C, CAMLG, CEBPA,
BPTF, MYLK2, NPIPA5, GPAA1, RAB18, RASGRP2, NXT1, NCLN, NDUFB3, SKI, ESRRA, IRS2, CRB3, TECR, NDUFC1, GANAB, YPEL3, MRPL23, COA6, PLCG1, ATXN7L3, CARM1, SMARCA4, NUP58, TTC5,
ANKRD17, WDR83OS, OPA1, RIPOR3, MAPK1, KXD1, AP1G2, MICALL1, ICMT, DPH2, ARF1, PDE12, SQLE, RRAGA, RAB10, UQCC2, RAC3, RNF25, MRM3, MRM2, AAK1, SMARCC1, CEP152, B3GALT6, COG5,
FRG2C, NCOA4, WARS2, ATP2B1, UBE2G2, WDTC1, HCFC1R1, PCDHA4, SGMS1, DDX39B, ZZZ3, TBC1D5, EXOC2, PIGY, NDUFA10, B3GAT3, GATA6, CDK13, ACLY, SLC3A2, INPP5K, ZNF658, PARD6B, KBTBD2, ABHD17A,
ASNS, CERT1, PLGLB2, OR2A1, PARD3, SCYL1, THAP3, PBRM1, ODR4, TAF5L, DNAJB11, GTPBP10, GPI, PRAMEF5, CS, EEF1E1, UQCC1, NME6, MGAT1, GTF2H2, NDUFA9, TAF6L, MTRNR2L1, RAB11A, NDUFS1,
RBM5, STUB1, PRODH2, ACAD9, DHX35, OXA1L, RAB5IF, COX19, HMBS, TRIM37, MRPL44, GATB, MRPL48, ADNP, PDCD2L, PAPSS1, LIMS1, SLC39A9, RGMB, NDUFS3, ARMC6, TNPO1, TM9SF4, TFB1M, SLC10A7,
KIAA2013, RNF123, CEP68, MTG1, TSC22D2, KIAA1143, FIS1, RPUSD4, CHTF18, PTMA, AAAS, VPS39, CHTOP, TREML2, AGPAT1, ARHGEF7, SP8, H2BC18, HK2, PAXIP1, NDUFS8, TRIM71, PAGR1, COG6, ARL8B,
TSC2, TMEM167A, PIGM, MARCHF6, SOS1, UCHL5, CLK2, ELOF1, C1orf74, DPPA2, GATC, TMED7, ATP5F1A, SALL4, IGF2BP1, UQCR10, ITGB5, POMT1, CAPN15, NDUFA5, TMEM165, PIGW, RMND1, ILK, NDUFB2,
SNX27, IBA57, TRIT1, KCNJ4, HIC2, TJP1, TVP23C, OVCA2, REXO2, IGSF3, NDUFAF4, WHAMM, COA3, HNF4A, CDK5RAP3, MECR, TRUB2, ARID3A, CNP, MAFK, CDH5, OXSR1, THUMPD1, DROSHA, ACD,
SIMC1, EP300, RAD1, ACACA, FOXRED1, RBM15, NIPBL, PRKCSH, TPM2, NKX2-5, SCAF8, IFNLR1, MNT, MON2, RMND5A, TRNP1, KAT14, EGLN2, COG7, TMEM242, CLCC1, CCNF, RBM4, PTAR1, NOA1,
GSTM2, VPS45, PTCD1, DNAAF5, ATP6V0E1, EIF3J, NPIPB6, RNF103, NFATC2IP, PRAM1, CELF1, CMTM8, FDX1, COX16, PIGU, PIGP, GOLGA8R, DDX28, NDUFS7, VPS16, API5, UBA6, ATP5PB, CDCA3, WNT7A,
TULP1, CPAP, ATE1, MOGS, GFM2, NSRP1, ANKRD11, CA5A, ELOVL1, ATP5MG, CERS2, OGFR, MALSU1, TBP, TRIP12, STT3A, RPL26L1, MRPS2, SLC25A28, STX4, PIGH, DARS2, MAPKAP1, SEMA3F, HNRNPCL1,
LIG3, COX11, FECH, CTNNB1, CYFIP1, STAMBP, UBFD1, DERL1, SOX10, OST4, GADD45GIP1, FOXA2, KRTCAP2, DHX29, ZNF638, CTU1, FDFT1, DERL2, OR4A47, ASPM, BCL9L, SPTSSA, NDUFB9, ZC3H11A, CLDN6,
SNAPIN, TOMM70, SURF4, PIGO, WBP1L, RREB1, STXBP3, POC1A, KLF16, EXT2, NR5A1, TRMT6, ATP5PF, MTMR3, MBD3L2, TFAP4, NEO1, PIGV, OGDH, RPL13A, SAMD4B, COA5, SLC6A6, MPP3, TGIF1,
MED31, CDV3, SLC25A19, RANBP3, COQ7, DNAJC19, VDAC1, TEFM, KCNK4, PSPC1, DMRTA2, NPIPB5, MTRF1L, UFSP2, ITGAV, ZC3H13, ACTR5
